Gene list: Warfarin
Species: Homo sapiens
Database: Harmonizome dataset DrugBank Drug Targets
Description: A hydroxycoumarin that is 4-hydroxycoumarin which is substituted at position 3 by a 1-phenyl-3-oxo-1-butyl group. (Chemical Entities of Biological Interest Ontology, CHEBI_10033)
Link: http://www.drugbank.ca/drugs/DB00682
Set type: drug
Association: protein-drug associations by manual literature curation
Measurement: association by literature curation

Genes (9):
CYP2C9, CYP1A1, CYP2C18, CYP1A2, VKORC1, CYP2C8, ORM1, CYP2C19, ALB
